Focal epilepsy with speech disorder and with or without impaired intellectual development
Rattus norvegicus, Rat Genome Database disease ontology annotations

Identifier: DOID:9002510
Synonyms: FESD; Focal Epilepsy with Speech Disorder and with or without Mental Retardation; focal epilepsy with speech disorder with or without mental retardation; GRIN2A-RELATED CONDITION; GRIN2A-RELATED DISORDERS; GRIN2A-RELATED SPEECH DISORDERS AND EPILEPSY
Parent terms: is a intellectual disability; is a focal epilepsy; is a speech disorder
Evidence codes: ISO sequence orthology

Genes annotated directly (4):
- Grin2a (glutamate ionotropic receptor NMDA type subunit 2A): ISO from OMIM; ISO from ClinVar PMID:16199547
- Scn2a (sodium voltage-gated channel alpha subunit 2): ISO from ClinVar
- Itsn2 (intersectin 2): ISO from ClinVar PMID:25741868
- Nexmif (neurite extension and migration factor): ISO from ClinVar PMID:23615299
